Organism: Homo sapiens
Source: Enrichr library DisGeNET
Set type: genes associated with a disease
Resource: https://www.disgenet.org

Genes (16):
- MAPK1 (mitogen-activated protein kinase 1)
- NPY5R (neuropeptide Y receptor Y5)
- PARVB (parvin beta)
- MMP7 (matrix metallopeptidase 7)
- TP53 (tumor protein p53)
- LOX (lysyl oxidase)
- CETP (cholesteryl ester transfer protein)
- TLR2 (toll like receptor 2)
- ADIPOQ (adiponectin, C1Q and collagen domain containing)
- MMP3 (matrix metallopeptidase 3)
- ACE (angiotensin I converting enzyme)
- CDH13 (cadherin 13)
- MYC (MYC proto-oncogene, bHLH transcription factor)
- TNF (tumor necrosis factor)
- FABP4 (fatty acid binding protein 4)
- MTHFR (methylenetetrahydrofolate reductase)

Gene list: Coronary Restenosis
